GO term: tumor necrosis factor receptor superfamily complex
Species: Danio rerio
Database: Gene Ontology annotations
Description: A receptor complex that contains one or more members of the tumor necrosis factor (TNF) receptor superfamily.
Identifier: GO:0002947
Parent terms: is a signaling receptor complex
Aspect: cellular component
Evidence codes: IBA biological aspect of ancestor

Genes annotated directly (1):
- tradd (tnfrsf1a-associated via death domain): part of, IBA
